GO term: vanadium ion transport
Species: Mus musculus
Database: Gene Ontology annotations
Description: The directed movement of vanadium (V) ions into, out of or within a cell, or between cells, by means of some agent such as a transporter or pore.
Identifier: GO:0015676
Parent terms: is a transition metal ion transport
Aspect: biological process
Evidence codes: ISO sequence orthology

Genes annotated directly (1):
- Slc11a2 (solute carrier family 11 (proton-coupled divalent metal ion transporters), member 2): involved in, ISO
